Organism: Mus musculus
Source: MSigDB 2026.2.Mm, GO biological process

Members (5):
- Bbs10 (Bardet-Biedl syndrome 10)
- Cfh (complement component factor h)
- Gnat2 (G protein subunit alpha transducin 2)
- Naglu (alpha-N-acetylglucosaminidase (Sanfilippo disease IIIB))
- Ndp (Norrie disease (pseudoglioma) (human))

Set: GOBP_CONE_RETINAL_BIPOLAR_CELL_DIFFERENTIATION
cone retinal bipolar cell differentiation
Exact source: GO:1904390
